# layer IIIb of caudal entorhinal cortex

Organism: Homo sapiens
Source: Harmonizome dataset Allen Brain Atlas Prenatal Human Brain Tissue Gene Expression Profiles
Set type: tissue
Association: gene-tissue associations by differential expression of gene across tissues
Measurement: gene expression by microarray

High expression (1502):
LINC01096, HYLS1, DCAF8L1, SLED1, ZNF155, RLN3, TAS2R8, KSR1, OR5K1, UTF1, OR8H3, RPL34-DT, ASTL, TNFRSF13C, KRT23, LINC00301, MARCHF8, OR1G1, PCDHA13, SEPHS1P1, FUT1, TACSTD2, GRIPAP1, CCDC73, KRT86,
BDKRB2, NPAP1, C2CD4D, POMK, LRRC8E, LOC157562, AKAP11, LCOR, SSX5, HLA-DRB3, PPIAL4A, OR14I1, EPN1, SLC10A1, SPO11, IL36R, LOC728637, PAH, RIMOC1, TREH, BRAF, EIF4ENIF1, TAS2R60, TRPS1, GNAT1,
SYNE3, LCT, TBX22, RIPPLY3, OR51I2, PFKFB2, HEPACAM2, ABHD18, MMP14, UNC80, JAKMIP1, TMEM35A, PTCH2, CNTNAP3, MROH1, PRM2, RRAS2, ZDHHC12, AP4E1, HAPLN2, OR2A1, SLC36A2, HNRNPUL2, OPN1SW, B4GALT5,
SLC22A13, ARMC5, ANKRD20A9P, RPRD1A, CMSS1, UNC45B, PTGIS, CCDC62, KDF1, GOLGA8IP, TBC1D27P, SIRT6, EFNB1, ACRBP, IP6K3, IL10RA, IL4, MRC2, ASB12, KLHDC4, NRDC, MAP1B, PRKCSH, PRB1, DHH,
DSG2, LRP1, PSMA8, PRKCI, CYP1A1, CDYL2, EEF1E1, WFDC11, NOAZFP, U2AF2, SLFNL1, ANKRD20A13P, COQ2, HTR4, PAFAH1B1, GGT8P, FLJ22184, LOC389831, BTBD9, CCT4, CNTN5, SLC66A1, RIPK4, CCZ1B, CCDC186,
AOX1, NXF2, RASGRF1, TEX36-AS1, POLR1HASP, PHF7, PWWP3B, GPR176, CLIP1, CHODL, PROKR2, CMTM4, LINC00632, LOC340085, RB1, BMPR2, COMP, ANKRD20A5P, LOC100133211, EEF1A1P24, LCN15, ACYP1, BAAT, STAB2, OR4F21,
SIGLEC6, COL17A1, PCED1B, RAD21, C5orf22, CRCP, GNAQ, CARD18, TEX38, NPC1L1, ACR, IGSF3, KRT74, FETUB, CCZ1, TMEM200A, ASIP, ANKS3, ZNF548, OR5AP2, SLCO1B7, CALM2, BCL6, ANKRD20A8P, PPP6R3,
FUT2, CYP19A1, SLC4A9, C20orf202, CDC42SE2, HSP90AA1, SLC5A11, UBP1, LOC100128816, LRG1, SEC24C, ARHGAP18, ZNF300, DKFZP434A062, BRCC3, FBXO31, ADAM2, ANKRD20A3P, EEF1A1P9, NSD3, RAP1GDS1, TCAF1, VPS13A, RAB9A, STAU2,
ETF1, ANKRD20A11P, IFRD1, TSPEAR-AS2, AP1M2, PRDM4, SLC22A3, XK, ATG14, KLHL10, CABP2, ARPP19, BMP2, SLITRK4, PNPLA1, UBQLN2, AKAP1, ARHGAP8, MRI1, SLC25A34, L3MBTL3, NORAD, PRKAR2A, LOC100128979, PHOSPHO2,
MFSD6, OR4F3, ZNG1E, CCT8L2, FRG2C, CCNYL1, DGAT2, OVOL1, SDR42E1, RPSAP15, SLC38A1, IL12RB2, SLC6A15, CR2, USP12, PRLH, ARPC3, ZNF844, LZTS3, OR2K2, SLC34A1, RAB6A, KLHDC7A, TMCO2, DNAH2,
XRN1, ADCY6, GCKR, VAV1, GEMIN5, APTX, OR13A1, SPDYA, PAGE1, ARCN1, CDH12, TC2N, SOHLH2, LINC00239, SNTN, IKZF2, MPHOSPH6, NRTN, ATP13A3, AGK, CAPN9, PTPN1, NXF5, UTP15, ADNP2,
LOC401127, TRIM25, TMEM169, FRMPD3, SPRR1A, GALNT7, SANBR, DUSP12, GOLGA8O, GLCE, MRPS35, SNX27, PRRG4, CLIP4, ARHGAP32, MAPDA, FAM135A, ATR, COX8C, NRDE2, CLCNKB, SLFN5, AKIRIN1, OR8H1, POTEA,
CCP110, CEMP1, DCBLD2, PTCHD4, GUCY2F, IRF6, PCDH19, SLITRK2, LAMP3, DEPP1, RAB22A, ZMYM2, TIGD1, KLHL8, UBE4A, LHFPL6, RABEP1, OR1A1, TARS3, RPE65, UTP23, KLHL21, TBC1D31, SLC5A1, ZC3H11D,
CBX3P2, DGKE, KRTAP2-3, ASPH, UTP14C, MCTP2, TBCB, GPM6A, LRRC8B, NKX2-6, ZBTB34, SLC4A10, TASP1, DICER1-AS1, ELAVL2, NRF1, CERS6, SAMD12, ZBED5, TRPC7, RSAD2, KRAS, LOC100130987, GRIA2, RC3H2,
TRAPPC13, NTS, SOST, ZFP57, LRTM3, AMMECR1L, CD46, AGR3, HLA-DQB2, COL24A1, PCDHGB1, AMZ2P1, LOC100131482, OR1D2, HTR5A, OR6M1, PNPLA8, ZNF791, SLC35E3, CFAP251, RCOR1, ATP5PB, ZNF165, NBPF7P, RHBG,
WIF1, YIPF6, DNAJC12, ANKRD10, EPCAM, MYH3, ZNF471, MXD1, LDHC, ZNF200, SPATA7, SH3YL1, ZBTB21, ZNF324B, UGT2A1, GPR35, SACK1E, NUDT18, CUZD1, SLAMF1, ARMCX5, RGS14, CCDC117, CYP2R1, RECQL5,
LOC727916, EIF4G2, TMEM207, PTPN9, SYTL1, LOC283788, FAM170A, THBS4, USF1, GPR62, ACBD3, DNAH1, SORCS2, BPGM, CFAP221, FAR1, PSG9, NT5DC3, PPP1R36, SESN1, FAM227B, GTF2E1, PROSER2, WDR26, AP1G2,
TRIM45, GZF1, OR4D9, FKBP3, KLHL42, RNMT, ACVR2A, WASHC2C, UEVLD, ARFGEF1, CXADR, GRAMD2A, OR2J2, CELF3, MATN1-AS1, CNTNAP3P2, FBXO16, RASAL2, KDELR3, H4C3, SCG5, TRUB1, LRRN3, FGF7P6, FOXJ3,
LYPD8, ZNG1F, ZFP2, INAVA, KRT19, SAMHD1, GRM1, HEMK1, KCNA5, MYH13, CD55, CPE, RAB3IP, RGL1, SERINC1, TTC19, EPHA2, ZNF41, LOC100129917, TTC22, HLA-DPB2, RDH14, GLYATL1P4, SOX30, CLRN3,
ATP11C, ERICH6, ADCY8, PHETA1, QSOX1, ANKRD55, CXCL1, ADCY5, CEP19, P4HTM, C10orf55, IFTAP, LPAL2, NTF3, CELA3A, SYNJ1, CMPK2, PLA1A, PCSK5, SNTG2, RIOK3, NFRKB, LOC100128398, RAB39B, PGM2L1,
ATP6AP1L, PIK3C2G, WNT9B, RTL6, GLYATL1P2, ERBB3, GDAP1, INPP4B, PDIA2, G3BP2, CSN3, UBE4B, MIP, MCF2, HCAR2, SGCZ, EXOG, STK32A, ADGRG2, OPRM1, TBC1D25, VN1R5, ALKAL2, SLC6A6, OXGR1,
NLGN4Y, MSH3, TIMM17A, CCDC81, TNPO2, NALCN, RBM24, SLC25A36, ZNF25, OTUD4, ARMC8, STX17, UCHL1, GALNT18, KCNK10, SOX14, ZNG1A, PYDC1, ZNF10, CNKSR2, AMZ2, DNAJC13, KCNK6, CEP72, TMEM184A,
SIGLEC17P, DDX25, C4orf36, IDE, ZNF565, SLC27A2, PUS7L, ATXN10, UMODL1, MROH5, BLK, ENTPD3, NR1D2, RAB23, EEF2K, ERLEC1P1, TANC2, TRPM5, ZNF658, YWHAQ, XPO1, RPS6KL1, TXNDC5, OXNAD1, IRAK4,
HENMT1, LOC388242, SLC2A3, TBX21, ARF4, CFHR4, B3GALNT1, UGCG, KRTAP10-2, TATDN3, TOMM70, PLXNC1, TMEM168, SERPINB7, LYRM2, MARVELD3, RNF216, GRIN2D, PCLO, SLC18B1, LINC01547, GNG2, OPA1, OR1D4, DYNC1LI1,
USP9Y, MAPK8, BRD8, ELMOD3, INGX, PPP2R5E, UBE2K, BDKRB1, CLPSL1, ANAPC4, PLCB1, MAL2, ALOX15B, MTRF1, PJA2, MREG, LDHA, OLFML1, IL17RD, METTL5, FCAR, LOC100288929, MBD3, STX7, CALHM6,
SUMO3, LMO4, NMUR2, AMER3, ACTR8, ACTRT1, ZFP14, SLC12A8, ANKIB1, RAPGEF6, CDKN2A-AS1, OR5V1, GSTM3, TMEM106C, CACNG1, XPNPEP1, HLA-DQB1, ABCE1, ANKRD20A12P, FGF13, ASMTL-AS1, ANKRD33, UPF2, GLRX, TCP10L3,
PPL, RUNDC1, MRO, AP5B1, ATP10B, ODF4, ZNF594, LYPLA1, MIR22HG, RBP7, ARPC2, LOC200726, FSD1L, CACFD1, LOC554207, FGF7P3, FBXO22, KRTAP4-12, CLPB, ALOX12B, SLIT2, MIGA1, HLCS, ATP8A2, RPSAP9,
CDH8, FOXD4L3, NPFFR2, VPS50, COX6C, ANKRD18A, BTBD10, RPF2, LIN28B, ZDHHC17, UBE2N, MAP3K2, WDR81, UGT2B15, TTYH3, NCKAP1, SOD2, ELOVL3, KIAA0408, SPDEF, PARD6B, AARD, ZNF664, SLC45A2, VWA5A,
SUDS3, TNKS2, ZNF534, FOXP4, FBXO45, UBLCP1, SSH2, TAF11, LONRF3, C1orf74, CCDC30, PFKFB4, SEC14L5, PRSS58, NRIP1, ABI1, PPM1F, RASA2, PPAT, RSPH10B, FAM180A, ADAMTS19, C6orf118, CLEC4G, ASB4,
SCN2A, FCRL5, CES5A, KRTAP19-7, TNFSF13, KRTAP23-1, KLHL23, ZNF416, DNM1L, NT5C3A, CRLF2, LOC283683, SEMA4F, LINC01061, SERPINE3, LOC729222, SLC66A2, ALCAM, HS6ST3, KSR2, SPINK6, OR2AE1, SLC25A40, RALA, CSHL1,
ASB14, MLH1, NPY6RP, RBP4, RFPL1, TMED8, TUBB2B, TRIM2, LTBP2, ELOVL7, ANO6, NPVF, ASB2, GHITM, RAB3B, FAM171A1, NAP1L1, DCUN1D5, MMD, RBBP8NL, CFAP47, STEEP1, DDX50, HOXB-AS3, KLK6,
PCGF3, LOC646548, ARHGEF12, PPTC7, DNAJC14, HLA-DRB1, ALPP, KLC3, UBE2Q2, PIGB, FGF7, LOC100289350, AASDHPPT, GDF9, CYP2D7, SPMIP2, SPOPL, EPPK1, TMCC1, ZBTB39, PRAP1, C3orf62, FUBP3, NECTIN1, CDC42SE1,
KIAA0930, SPTB, TSC1, SLC29A4, IREB2, RBP5, ACRV1, WWTR1-AS1, ODF2L, INHBE, MAPK14, DIP2C, MEOX2, GPR119, IFT172, OCRL, KIF9, ING2, CASQ2, LOC100286946, MSL1, FLG, DYNLT2B, ZNF558, RPGRIP1L,
STYK1, TEX14, EVI5, IGSF11, KAT14, ARHGAP12, DYRK3, MBOAT2, SLC4A8, ECHDC1, LPCAT2, CYP26C1, BBS4, ETFBKMT, SRFBP1, LOC442517, CDH18, NDUFS1, STRBP, TNNI2, SDR16C5, OR2W3, HLA-DRB4, ZNF648, COQ10B,
IFT74, S100A12, TMEM239, PARVB, LPCAT4, ALPK2, ERCC8, C12orf71, CAPN5, GRIA4, LINC00937, GNPTAB, LOC100131315, RUFY3, KLHL13, VPS37A, SPINK2, ASB15, LINC01278, LRRTM3, NAP1L5, NMRK2, ZNF148, PSMA3-AS1, HESX1,
ANKRD30BP2, AGPS, CPS1, TAF7L, IGKV1D-8, TGFBR1, NFXL1, CNTNAP5, PPM1H, KLF5, SYT1, ZNF354C, RAB11B, ERRFI1, MCMDC2, DCAF12L1, KRTCAP3, HSPD1, MYF6, GULP1, KRT17, TNNC1, OXCT2, TADA2A, BBOF1,
HIGD2B, TTC13, DBH, OR1N1, TRO, DDX20, HERC1, FABP1, ZGLP1, KMT2D, LINC00661, HTR1A, HLA-DRB5, RNF148, GRIN2A, OLFM1, CLIC6, FAM177A1, SLC30A4, LINC00839, DCLK1, KLHL2, TBC1D3P5, MPC2, POC5,
PLCL2, SLC35D1, SMG1, ZCCHC17, PLS1, GPR6, TSPYL5, LOC100130100, CHORDC1, SLC39A5, IGFL2, PBDC1, EVPL, ZNF556, BACE1, PTPRK, TEKT5, TMEM70, KRT28, GSDMB, KIF3A, ARSI, NUCB2, NRG3, PHETA2,
PEX13, TRIM24, NCOA7, RRAGC, PHOX2B, SNHG28, FAXC, EGF, PRR5-ARHGAP8, ZBED8L, HIKESHI, KIF24, PRSS47P, ECPAS, PUM3, TEX44, OR52W1, DNAI1, HOXB13, STS, CRB3, PJVK, OTOP2, SUGT1P3, FAM3B,
TCL6, HYOU1, NOLC1, GRM5, NHLRC2, EIF4A1P6, LIN7A, C10orf88, CASK, EIF4A2, CAB39, LMBR1, CNOT7, TTLL9, C14orf132, MATR3, TAS2R41, MOCS2, ZDHHC19, MRPS21, FRMPD2, EIF3J, GAGE12J, TSTD1, SPIN1,
MOCOS, CCDC43, ACER1, PRSS16, ANKRD19P, HOXA11, FGF4, FAM161A, MTNR1A, HPS3, GART, PRKG1, GCK, INTS2, PI3, INSYN2A, FURIN, AP3M2, TRNT1, INTS3, C3orf52, C2orf69, HCAR3, EPM2AIP1, PRKAA2,
SH2D2A, MIMS1, RAB27B, JPT1, OSBP2, OTUB2, GABRB1, ZNF778, ILDR1, WAS, TMEM105, DNAH7, TRIM23, AKAP13, HPF1, CPA6, RBM41, SLCO1B1, ANKRA2, MX2, SLC16A6P1, SLC16A6, OR4D11, WRNIP1, BDNF,
LONRF1, LRFN5, CEP126, POFUT1, CRNN, TRPV6, ZMYND15, MIB1, SPAG17, SLX4IP, SLC33A2, MBD5, DUOXA2, SNX6, ADAM11, TRIP12, URB1, SEPTIN14, PCARE, CRYBG1, SRPRB, SLC30A9, BLOC1S2, GPR50, HTR2A,
SEC62, C2orf81, MARK4, ITFG1, VWA8, SPRY1, PORCN, RANBP6, LAMC2, APOA1, INTS13, HMGCR, WDR7, RAPGEF2, STRAP, SELENOW, SLC25A5-AS1, TEC, ATF6, HAS1, CFAP263, LRRC63, CXADRP3, TENT5B, ARID4A,
TSR1, LOC440570, SRRD, LUZP4, HES7, MOB4, SERPINI2, GDPD5, CORO2A, ZNF285, ARFRP1, ZNF512B, OR52N5, ARHGEF33, SLC17A5, KPNA3, SRA1, DCSTAMP, DZANK1, AKAP10, ZP1, SPANXN2, MPZL1, TRIM55, TMT1B,
TNFRSF10B, POLN, SRP72, BRWD1, CCDC39, PDIK1L, MIOS, TMEM170B, PDE1A, SCD, ELL, GABRA6, DLEC1, DEFB115, CAMK2D, HYDIN, CPEB4, SLC8A1, RNF175, KISS1R, IL17F, CCDC136, EPS15, CSDE1, GPR180,
PRPF4, FAM168B, VCX, DIRAS2, NLGN1, SIX6, GABRG2, SLTM, EXPH5, CCNJ, SLC6A20, CSNK1G1, LCE6A, ZC3H15, VCX2, IFNL2, PPBPP1, BARX1, RAB14, RIT2, KIFAP3, KIF3B, ZFP90, SMPD2, LINC00473,
SLC25A45, GGNBP2, OR6K6, ADAM7, LYPLAL1, KLHL11, PPM1N, RAB6D, PRR15, HSPA8, STX16, TAFA2, EIF1AY, CLTCL1, ITIH4, PIK3CB, HINT1, RPL32P3, COL4A4, PLB1, LRRC37A17P, LMAN1L, SUSD6, NYAP2, CACNA2D1,
AP3B2, NEXMIF, CCDC149, LY6G5C, RHEBL1, NTNG1, COL22A1, KRTAP10-12, CFAP95, NLGN4X, CYLD, BAIAP3, YWHAZ, GABRG3, EIF2S2, KRTAP10-6, ARL3, NBN, INSL4, REG1B, DBT, SPINK4, TAS2R1, GANC, ZNF280B,
ACAD8, PRKAG2, ACADL, WNK1, CATSPERT, ABCC12, SLC9A8, GGPS1, ANKRD6, GOLGA6C, ZNF311, CLUL1, SEL1L, SKP1, RAB11A, KIDINS220, ABRACL, LOC145837, BEX3, GUSBP5, ANKRD30BL, MAL, NUFIP2, SPI1, RNF14,
GLS, PYROXD2, LTB4R, ART3, GTF2E2, TMEM171, NAA15, ZNF517, ARL16, ULK2, CETN1, FSIP1, GPR83, PLAA, VPS37C, NALF1, TTLL2, ABCC5, ADAMTS18, LRPPRC, STAT2, ARMCX3, SLIT3, HARBI1, ZYG11A,
SSBP1, IL38, CAPN11, OBSCN, FNDC9, MAP3K4, PATE3, PCDHA8, PKD2L2, NIT2, CXCR3, TIAM1, VLDLR-AS1, ZNF132, TARBP1, LAPTM4A, USP14, CCT6A, MUCL1, OLMALINC, OR1S2, NECAP1, MGME1, VSTM4, KRT18P55,
LOC338620, MGC16025, ZDHHC7, BCL2L13, MRPL58, LARGE2, CFAP119, SVIP, TFAP2D, ZC3H12A, TEKT4P2, TRIM69, TTC23L, BNIP3L, LINC00319, RALGAPB, TRPM7, GLDN, SAMD13, GNL3, LOC644794, SCCPDH, SPAM1, AGTPBP1, FAAH,
UBR3, STC1, TAF4B, IL25, ZNF793, WNT11, SGSM2, ORC5, ZNF554, EPHA1, CFP, KRTAP4-5, POLK, OXCT1, VPS8, HIVEP1, IARS1, DSC1, MYBPH, PRUNE2, FKTN, GSTO2, CLIC3, PUS7, WDR41,
PPP1R9A, EOGT, PCDHGA7, SNX4, GSG1, SNRPN, LOC646050, TEKT3, SCN3A, PAK1, TRIM32, SGPP1, GSX1, PPM1K, KLK14, GTF2H1, CLTC, FOXD4L4, HAO1, FTH1P20, SLC39A9, FOXL1, TMEM277P, PODXL, TXLNA,
MTHFD2L, ZNF225, ZNF518B, ENOX1, SPRY3, CYP4X1, ANO3, RARS1, KCNJ12, WSB2, NEBL, SLITRK5, PTPN22, SLC25A14, TGOLN2, OR52R1, TNN, ZNF248, USP37, EIF1AX, PTPN3, ZNF250, LINC01588, AMHR2, NAXD,
PURG, SLC5A10, DNAAF8, TXLNB, GGT3P, CP, ZNF106, TERF1, KRTAP20-2, MGAT2, PDHA1, CFAP410, MTUS2, WDR75, TNNI3K, PDZD7, ANKRD20A7P, LRRC37A6P, WRN, RHOBTB2, SPESP1, CLCN1, DYRK2, FNIP2, RBM33,
FAM184A, EIF5, GLS2, WHR1, GFM2, PEX1, HELZ, FBXO34, PAXIP1-DT, ZNRF1, KLHL26, AFF4, SNX14, PTGR1, TRIT1, CCT2, TMPRSS11E, C10orf67, SMG1P1, RIMS1, PSMA3, RCHY1, ZNF792, ASB8, LOC100288560,
LOC644189, SHC4, SND1-IT1, KCNG3, KNCN, OR2H1, MYO5A, SLC44A5, ENTPD5, KRT8P45, C9orf153, ACSL4, KIF21A, ERCC4, KBTBD7, AEBP2, KIR2DS4, GABARAPL2, GCNT3, MYO18A, CFTR, HCG27, VILL, ZNF75D, GRXCR2,
CABP5, RECK, LOC100132249, IMPG2, GSKIP, ENOX2, TNFSF15, ZP2, TNP2, GEMIN2, SEC24A, GPR32, SH3RF1, LRRC69, JAZF1, MORF4L1, PYY2, IRX4, EIF2S1, EMC1, STXBP5L, TIRAP, RPL3L, LCE3A, KLK4,
SH2D3A, RGS4

Low expression (124):
ZFP36, HIGD1B, PHLDB3, FOXN1, LOXL2, VAMP5, IGFBP4, CATSPERE, SLCO2A1, SUSD3, VWA1, RGN, MAFIP, HCG9, DSP, STAU1, CRIP1, RGS5, SRP14P1, TMF1, CTSS, PMEL, OLFML3, UQCC5, SPRTN,
PMS2, PPCDC, ARHGAP15, ZNF22-AS1, H1-2, GYPC, CIRBP-AS1, PLAAT4, DIPK2B, MRPL46, SYT15, RBAK, HMOX1, GPR4, GIMAP2, ZNF740, ADGRA2, CTSF, EMILIN1, ABCA11P, TIMM50, RASAL3, ZSWIM5, PIGS, MAPK1,
LYL1, EFNA1, WNT2B, SMAD6, CCDC80, RHBDL2, MOB3B, TJAP1, H2AC19, ARFGEF2, C4A, HCLS1, HSCB, EFCAB14, TBC1D22A, PRKCH, FGF1, GFPT2, DEDD, IFI30, PHLDB1, INVS, NOC2L, AS3MT, GPER1,
PATZ1, FLJ12825, TEK, SH3BP4, DOCK6, CD248, PRTN3, LCN2, ELOVL1, DTX2, KL, APOL6, SPATA3, RPS26P11, PEX11G, ZNF665, RNASET2, SPACDR, SLC37A2, MMP25, KDM6B, CCL4, COA4, TM6SF2, POLR3A,
MYLK2, MORC1, LOC399900, CCDC127, ECM1, OAS3, CHST11, TAS2R9, SPACA5, NAF1, CCDC22, FYCO1, C1QL1, IFITM1, NPAS1, GIMAP1, AGPAT3, SRC, MKNK1, COL18A1, FIP1L1, HSF1, XPO4, HSD11B1
